Organism: Mus musculus
Source: Rat Genome Database disease ontology annotations
Evidence codes: IAGP association of genotype and phenotype; ISO sequence orthology

Genes annotated directly (13):
- Aars1 (alanyl-tRNA synthetase 1): ISO from ClinVar PMID:25741868
- Trrap (transformation/transcription domain-associated protein): ISO from ClinVar PMID:25741868
- Myo15a (myosin XVA): ISO from ClinVar PMID:17546645
- Dnase1l3 (deoxyribonuclease 1-like 3): ISO from ClinVar PMID:25741868
- Cp (ceruloplasmin): ISO from ClinVar PMID:16199547
- Tyr (tyrosinase): ISO from ClinVar PMID:19865097
- Tubb5 (tubulin, beta 5 class I): ISO from ClinVar PMID:25741868
- Tmprss6 (transmembrane serine protease 6): ISO from CTD; ISO from OMIM; ISO from ClinVar PMID:16199547
- Clpb (ClpB caseinolytic peptidase B): ISO from ClinVar
- Fas (Fas cell surface death receptor): ISO from ClinVar PMID:25741868
- Dnm2 (dynamin 2): IAGP from MouseDO
- Yars1 (tyrosyl-tRNA synthetase 1): ISO from ClinVar PMID:25741868
- Ryr1 (ryanodine receptor 1, skeletal muscle): ISO from ClinVar PMID:23919265

Further genes annotated to more specific terms (170):
Cad, Rapsn, Sod1, Cacna1h, Yars2, Hcfc1, Gstm1, Wdr44, Hspa9, Pla2g6, Kat5, Ppp1r15a, Pon1, Lbr, Kif19a, Pafah1b1, Arsa, Flvcr1, Dhcr24, H2-Ab1, Ctsa, Fen1, Mb, Neu1, Tert,
Pjvk, Aars2, Cln5, Cryba1, Tfrc, Calcrl, Mgat2, Thsd1, Cfb, Mocs3, Alad, Vps13d, Galnt14, Alb, Cul4b, Trnt1, Itga2, Col1a1, Hba-a2, Tk2, Slc25a38, Gpx1, Foxc2, Ubn1, Gldc,
Neb, Hba-a1, Shoc2, Hbb-b1, Slc4a1, Tnf, Gnb2, Lrp2, Igfbp3, Ins2, Fzd6, Prkar1a, Slc26a3, Hamp, Sod2, Gh, Bcl11a, Gm25541, Slc29a3, Arid1a, Apoe, Svopl, Myo18a, Ptpn11, Gstt1,
Il6, Myom1, Cbl, Lars2, Flt4, Atrx, App, Abcc6, Cftr, Sufu, Kel, Mpo, Atp7a, Lcn2, Notch2, Mdfic, Ugt1a1, Rock2, Umps, Sox5, Gata1, Ehbp1l1, Chrna1, Sos1, Gsr,
Arid1b, Trio, Fn1, Nkx2-5, Cst3, Epo, Cdk13, Rit1, Mybphl, Prpf19, Nsd1, Sec23b, mt-Co1, Ccbe1, Hbb-b2, F7, Ryr3, Hbb-bh1, Crp, Ireb2, Cdan1, Slc14a1, Fcgr3, Hp, Steap3,
Pus1, Col17a1, Trf, Ascc1, Cdc42, Kras, Irx5, Acta1, Hfe, Tfr2, Dhodh, Slc19a2, Slc12a1, Smarcb1, Echs1, Hscb, Gdf15, Piezo1, Slc11a2, Apob, Il1a, Alas2, Il1b, Dnah14, Gusb,
Gba1, Adamts3, Slc17a5, mt-Atp6, Myrf, Klf1, Calr, Glrx5, Unc93b1, Pten, Sftpa1, Hbs1l, C1qa, Ephb4, Abcb7, Gldn, Tnnt2, Lztr1, Serpina11, Foxp3

Disease: microcytic anemia
An anemia that is characterized by a low normal mean corpuscular volume (MCV) (less than 80 fL) and is defined by the presence of small, often hypochromic, red blood cells in a peripheral blood smear.
Identifier: DOID:11252
Synonyms: Anemia, Hypochromic Microcytic, with Defect in Iron Metabolism; IRIDA; Iron-Handling Disorder, Hereditary; Iron-Refractory Iron Deficiency Anemia; Pseudo-Iron-Deficiency Anemia; TMPRSS6-RELATED CONDITION
Parent terms: is a anemia
Child terms with annotated genes: hypochromic microcytic anemia (45); thalassemia (116); hemolytic disease of the fetus (80); sideroblastic anemia (20); NEURODEGENERATION, EARLY-ONSET, WITH CHOREOATHETOID MOVEMENTS AND MICROCYTIC ANEMIA (1)
